# Tet3 (tet methylcytosine dioxygenase 3)

Organism: Mus musculus
Source: ChIP-Atlas target genes
Method: ChIP-seq peaks within 1 kb of the transcription start site, averaged over public experiments; at most 1,000 genes are listed

Genes ranked by mean peak score (1000):
Eapp, Gtf3c6, Rdm1, Tex14, Alyref2, H3c6, Poldip3, BC107364, Polr2a, H2bc4, H2ac6, H4c11, H4f16, Grcc10, Pnp, Srsf7, H4c3, Tti2, Fam53c, H2bc6, H3c13, H2bc18, H1f2, H3c7, H2bc9,
H2bc21, H2ac21, H2ac20, H4c4, H1f4, H4c14, H1f3, H2bc12, H2ac12, H3c2, Tcte3, Dynlt2a2, Ermardl1, Dynlt2a3, Csrnp2, H3c15, H3c14, H2bc1, H2ac1, Tfrc, Hexim1, Ermardl2, H2ac19, H2ac18, H2bc24,
H2bc23, H2ac24, H2ac23, H4c17, Prdx1, H4c18, Arrdc2, H4c12, Fus, H3c3, H2bc15, H2ac15, Slc9a1, Gtf2a1, Ermard, H3f3b, Rpl3, Tob1, Cirbp, Srsf3, Dapk3, Slc38a2, Mknk2, Arl6ip1, Tex19.1,
H2ax, Txnip, Ctsl, Arl15, Nabp1, Caprin2, Chchd2, Gtf2f1, Calm1, H4c8, H3c8, Tnrc6c, Dgat1, Rpl41, Ing1, Gtf2b, H4c9, H2bc22, H2ac22, Med21, Asmt, Hnrnpab, Actb, Cdkn1a, Ints6,
Fam117a, Uchl1, Stmn1, Skp1, Zc3h10, 2410002F23Rik, H3c10, H2bc13, H2ac13, Taf13, H4c6, Gadd45b, Gapdh, Dusp1, Eloc, Tuba1c, Taf4, Sf3b1, H2ac25, H2bc11, H2ac11, Dnajb9, Atp1b2, Calm2, Errfi1,
Tsc22d1, Pdlim7, Pabpc1, Srsf5, Mat2a, Tuba1a, H1f5, Raver1, Glul, Mphosph9, Mtrfr, H3c11, Eif4g2, Snx5, Mgme1, Nufip2, Eif4a1, H2bc8, H2ac8, Impdh2, Zbtb37, H2ac10, Pik3r3, Btg2, Btg1,
Ctnnb1, Ldha, Odc1, G3bp1, Setd5, Mbtps1, Jpt1, Gpx1, Slbp, Rpl23, Rsrp1, Npm1, Icam1, H3c4, Rplp0, Nup133, Med6, Hectd4, B4galt3, Itpr1, Sertad1, Erdr1x, Azin2, H2bc27, Ep400,
Arrdc3, Mapkapk5, Gfpt2, Fasn, Sephs2, Pcna, Marcksl1, Cited2, Gls, H1f1, Eif1, H4c2, BC005537, Pabpc4, Nasp, Slc25a4, Utp14b, Acsl3, Acly, H2ac4, Ubc, Elavl3, H4c1, Gadd45a, Ier5l,
Septin11, Kcnk5, Polr3d, Haus1, Atp5f1a, Eef2, Nop58, Ubb, Arid5a, Tuba4a, Gadd45g, Calr, Tubgcp5, Cfl1, Rps3, Klf2, Hsp90aa1, Sh3bp4, Sgk1, H3c1, Mob1b, Smc3, Set, Rsrc2, Kntc1,
Hnrnph1, Rnf19b, Hsp90ab1, H2bc14, Mylip, Ddx5, Cep95, Sirt1, Gtf2h3, Eif2b1, Znfx1, Rps20, Gclc, Haus4, Zfp36l1, Slc2a1, Amdhd2, Ftl1, Sde2, Ddit4, Tmsb10, Tubgcp6, Odad4, Hspa5, Insig1,
Smarca5, Inafm2, Sdc4, Hnrnpa2b1, Cbx3, Zfp119a, Sumf2, Psmb2, Nucleolin, Top2a, Ier2, Mecr, Mcl1, Cdk12, Cabyr, Dynll1, P4ha1, Ankle1, B3galt4, H2bc3, Cdk1, Tle4, Txndc12, Btf3l4, Atf2,
Rps2, Mrps35, Zfp119b, Dnmt1, Ifrd1, Fam43a, Sack1d, Rbm8a, Nup153, Zswim3, Acot8, Klf6, Ubl7, Spg11, H2bc7, H2ac7, Rps19, Hjurp, A730008H23Rik, Slc25a39, Arl4d, Prss42, Zfp959, Rps13, Dffb,
Ccnt1, Rgs9bp, Ankrd27, Trap1, Rps5, Rps27rt, Rab13, Nars1, Saxo6, Amd2, Amd1, Slc39a10, Ppp1r8, Serinc3, Tra2b, Tango6, Cep104, Nop14, Grk4, Ddit3, Fos, Sptan1, Sptlc1, Hspa8, Pkp2,
4930447C04Rik, Map2k2, Upf3a, Tmem183a, Klf10, H2az1, Sgf29, Hmga1b, Hmga1, Slc7a5, Sumo1, Hap1, Slc1a5, Traf7, Snapc5, Cks2, Slc16a1, Rpl13a, Eftud2, Clp1, Dnaaf19, Epha2, Ywhaq, Dbr1, Rnf225,
Ccn2, Vegfa, Bdp1, Rack1, Wdr74, Rnps1, Kat6a, Flna, Jade1, Fbxo47, Mettl16, Scamp3, Agbl5, Sphk2, Rpl18, Myc, Pkm, Rft1, Ppp1r15a, Plekha4, Gk5, Smg5, Zcwpw1, Mepce, Morf4l1,
Hmgb2, Tmem209, Ssmem1, Taf1d, Bkgd, Sod1, Magoh, Phf10, Rpl24, Nptx2, Tuba1b, Bsg, Rab11fip3, Slc2a3, Zdhhc3, Exosc7, Wipi2, Sned1, P4hb, Cops8, Pitrm1, Akr1b1, Atp1b1, Tmpo, Emc7,
Sqstm1, Atf7, Ahctf1, Kpna2, Paxip1, Slc20a1, Ccnb1, Tubb2b, Ptpa, Crat, Pgrmc1, Rnd3, Rbm38, Baiap2, Klf7, Ddx11, Caap1, Sap30bp, Recql5, Uros, Bccip, Rab33b, Ppp1r10, Tor1aip2, Ube4a,
Tubb4b, Luc7l, Nop10, Lsm4, Tpi1, Kif2c, Ptms, Nectin3, Selenoh, Pym1, Pole4, Ncbp2, Aldoa, Ncbp2as2, Srsf6, Gid8, Dido1, Rcn2, Zfp207, Uck2, Noc4l, Ddx51, Ddx3x, Hmox1, Arc,
Id1, Ppia, Clk1, Sfi1, Slc5a3, Mrps6, Sap18b, Sap18, Slc3a2, Hspa1b, Epcam, Ier3, Tjp2, Wsb1, Nfkbia, AU041133, Ufsp1, Rpl7a, Prkrip1, Med22, Dgat2, Rita1, Ddx54, Morc2a, Tmx3,
Tmem97, Gm13283, Ccnyl1, Ttc41, Hsp90b1, Cap1, Glce, Rlf, Hdac1, Tbrg4, Atp1a1, Arrdc1, Dusp6, Tmem87b, Usp53, Dnaja1, Rps10, Txn1, Nxf1, Rpl8, Rad23a, Bclaf1, 1810009A15Rik, Ptpn2, Anapc5,
Hmgb1, Lsm14a, Ext1, Mrps18b, Ube2a, Chlsn, Fubp1, Dnajb4, Socs1, Ppp4r3a, Rbm25, Dhx9, Lonp1, Catsperd, Rcl1, Tnrc6b, Tcta, Rhoa, Timm44, Tpt1, Hnrnpa1, Cbx5, Taf4b, Snrpa, BC024978,
Zfp981, Ppp1r2, Mettl1, Eef1akmt3, Ier5, Rbfox2, Uspl1, Cpt1c, Ddb1, Tcf15, Nudt1, Trak2, Vcl, Nqo1, B4galnt3, Prmt7, Srsf2, Mfsd11, Snrpc, Rpl6, Clcc1, Smndc1, Pdia3, Catsper2, Sub1,
Rbbp7, Zfp980, Dnajc30, Bud23, Kctd20, Pbld2, Hnrnph3, Rab5b, Eci1, Trim28, Gon4l, Fth1, Tbl3, Rpl13, Vdac3, Zfp143, Zfp998, Rps15a, Chka, Styxl1, Mdh2, Pheta1, Topors, Tzmp1, Gsto1,
Adgrv1, Crlf3, Ppwd1, F11r, Cenpk, Ankrd11, Exo5, Pcmtd1, Dennd6a, Brca2, Paip2b, Tob2, Drap1, AI837181, Ccnf, 1110004F10Rik, Tomt, Prrc2a, Lamtor1, Plk2, Ctdsp2, Ksr1, Kctd5, Kdm4c, Rnd1,
Rpl35a, Iqcg, Abi1, Spmap1, Cct8, Tfpt, Prpf31, Gpr19, Zwilch, Rpl4, Prorsd1, Palb2, Dctn5, Sdha, Rps24, Ccdc127, Eif3b, Cth, Canx, Fn1, Zswim7, Ttc19, Retsat, Elmod3, Bod1,
Impa2, Mrm2, Ucp2, BC003965, Ube2n, Utp15, Stx12, Ankra2, Rbbp6, Mtif2, Pmf1, Flvcr1, Setdb1, Ippk, Vamp1, Upf3b, Gan, Creld1, Cdc42ep4, Rps3a1, Lmln, Endog, Ddx39a, Azin1, Taok1,
Vps52, Rps18, Katna1, Fam135a, Cstf1, Aurka, Nat10, Secisbp2, Rpl38, Ncoa4, Pradc1, Cct7, Mak16, Vmn2r4, Ppcdc, Gm13285, Slc25a30, Oip5, Nusap1, Zc3h13, Cnpy2, Ppp1r3c, Rad54l, Uba2, Ndufa10,
Rpusd2, Rps16, Rps9, Rbm39, Oga, Cep295, Ing2, Rps8, Serpine1, Mad2l1bp, Lrpap1, L1td1, Gm13290, Gm13289, Nsrp1, Cdc42se2, Klf5, Wdr45b, Ninl, Mpzl1, Skic8, Gm13288, Ankfy1, Ptma, Appbp2,
Zfp1001, Nipa2, Atg101, Hspa1l, Hspa1a, Aplp2, Washc5, Nsmce2, Gorasp2, Gramd2a, Zscan25, Manf, Uqcrh, Lrrc41, Ccna2, Simc1, Ilf2, Zfp869, Spg7, Mrpl28, Hnrnpl, Nkrf, Ndufs7, Eprs1, Ints14,
Hax1, Ankrd17, Srgap2, Gatb, Fam72a, Adpgk, Ccng1, Tspan4, Polr2l, Crebzf, Rps26, Psmd5, Zfp33b, Rpl36a, Gstm1, Glg1, Ptdss2, Pex39, Gpx4, Slc18a1, Selenof, Hs2st1, Atp6v1b2, Marchf3, Tubb5,
A4galt, Brd3, Nup214, Mrpl45, Bicd1, Thoc1, Sfpq, Csde1, Ddx21, Cltc, Gcn1, Rhob, Rtf2, Ctnnd1, Ssbp1, Nmd3, Wiz, Usp37, Cnot9, Khsrp, Slc16a10, Pfas, C2cd4b, Mettl25, Malsu1,
Klhl21, Ccdc59, Edrf1, Nsun4, Txlna, Phf7, Mysm1, Bap1, Snrnp70, Hsd17b12, Cct4, Vps37a, Cnot7, Ipo7, Xab2, Pet100, Sugp1, Mrpl2, Mau2, Klc4, Trim52, Esyt2, Abhd10, Degs1, Btaf1,
Sec62, Jtb, Klhl26, Wrap53, Trp53, Peli1, Rnf34, Dus2, Ddx28, Txnrd1, Junb, Wbp4, Nol10, Elf1, Uhrf2, Hnrnpc, Msh2, Ptcd2, Mrps27, Ppp1r12a, Washc2, Atp5mc1, Ccdc77, Wdr4, Rc3h2,
Cdc42, Cecr2, Rps12, Fbxw2, Fscn1, Hes6, Cisd2, Nodal, Larp4, Snai1, Ncaph, Prpf40a, Arl6ip6, Psme3, B230219D22Rik, Ctdp1, Ptges3, Net1, Rpl27, Cdc20, Nubp1, Trmt44, Zfp146, Dcaf1, Aff1,
Kbtbd8, Atf7ip2, Csrp2, Trmt10a, Mttp, Mrm3, Glod4, Kif23, Ccdc86, Topbp1, Otub1, Kdm3a, Bltp3b, Depdc7, Farsa, Thumpd3, Rps4x, Ramac, Fgf4, Rpl10a, Eif5, Aasdh, Enc1, Cd81, Emc4,
Ccnb2, Ahcy, Spindoc, Idi1, Vmac, Ndufa11, H1f10, Cadm1, Zfpl1, Fancd2, Emc3, Cdca5, Lrrc57, Haus2, Eef1a1, Anapc1, Tst, Mpst, Gsta4, Trappc2, Rpl9, Ofd1, Lias, Zfp433, Gm32687,
Acer2, Tnfrsf1b, Dusp5, Cdh1, Tmem203, Ndor1, Pum1, H3f4, Cox6b2, Spc25, Cenpt, Ptcd3, Polr1a, Tjap1, Urgcp, Rbmxl2, Ubxn6, Hdgfl2, Washc4, Tmem65, Mrps33, Taf15, Supv3l1, Fzd7, Srsf1,
Hnrnpf, Ythdc1, Alg8, Gemin6, Fem1b, Ss18, Fbxo5, Abcf2, Ift52, Ube2f, Sesn2, Zcchc10, Mtg1, Rsbn1l, Odad1, Polr3f, Dzank1, Tubb6, Rmdn3, Ska3, Mrpl57, Tamalin, Appl1, Selenot, Hmgn2,
Nherf1, H1f0, Ccm2, Gcsh, Phf5a, Aco2, Xpnpep3, St13, Gtpbp10, Ywhah, Nid2, Nup62, Il4i1b, Atf5, Rbm27, Als2, Elp6, E2f3, Tsacc, Srp19, Fzd5, Cct3, Mbip, Tpst1, Rpl19,
Pfdn2, Nit1, Btbd10, Arhgap11a, Por, Ipo11, H3f3a, Utp14a, Ube2s, Slc68a2, Cdr2, Poli, Mrpl35, Opn3, Acadm, Trmo, Rabgap1, Pa2g4, Kdm5b, Atp5f1b, Ankrd13c, Hif1an, Marchf7, Apoe, Srsf10
